PMC3109102__F1
Homo sapiens, Harmonizome dataset PFOCR Pathway Figure Associations 2024

Basic intracellular molecular pathways regulating MN survival during development (Pathway Figure Optical Character Recognition, )

Study: PMC3109102
Link: https://pfocr.wikipathways.org/figures/PMC3109102__F1.html
Set type: pathway
Association: protein-pathway associations extracted from figures in published literature
Measurement: association by literature curation

Genes (7):
- APAF1 (apoptotic peptidase activating factor 1)
- CASP3 (caspase 3)
- CASP8 (caspase 8)
- CASP9 (caspase 9)
- MDM2 (MDM2 proto-oncogene)
- MTOR (mechanistic target of rapamycin kinase)
- PTEN (phosphatase and tensin homolog)
